Organism: Mus musculus
Source: miEAA, miRPathDB GO Biological process mature

microRNAs (3):
mmu-miR-369-3p, mmu-miR-374b-5p, mmu-miR-874-3p

microRNA set: RNA 3'-end processing
